Organism: Homo sapiens
Source: KEA3, Cheng.PPI library
Content: binding partners compiled by Cheng and colleagues

Interacting proteins (14):
- EGFR (epidermal growth factor receptor)
- ERBB2 (erb-b2 receptor tyrosine kinase 2)
- ITSN2 (intersectin 2)
- SFN (stratifin)
- YWHAZ (tyrosine 3-monooxygenase/tryptophan 5-monooxygenase activation protein zeta)
- PDGFRB (platelet derived growth factor receptor beta)
- LTK (leukocyte receptor tyrosine kinase)
- GRB2 (growth factor receptor bound protein 2)
- PIK3R1 (phosphoinositide-3-kinase regulatory subunit 1)
- YWHAQ (tyrosine 3-monooxygenase/tryptophan 5-monooxygenase activation protein theta)
- SCN9A (sodium voltage-gated channel alpha subunit 9)
- NCK1 (NCK adaptor protein 1)
- SHC1 (SHC adaptor protein 1)
- ITSN1 (intersectin 1)

Kinase: PIK3C2B (phosphatidylinositol-4-phosphate 3-kinase catalytic subunit type 2 beta)
